# lysosomal lumen acidification

Organism: Canis lupus familiaris
Source: Gene Ontology annotations
Aspect: biological process
Evidence codes: IBA biological aspect of ancestor; IEA electronic annotation; ISS sequence or structural similarity

Any process that reduces the pH of the lysosomal lumen, corresponding to an increase in hydrogen ion concentration.

Genes annotated directly (5):
- SNAPIN (SNAP associated protein): involved in, IBA
- CLN3 (CLN3 lysosomal/endosomal transmembrane protein, battenin): involved in, IEA; ISS
- CLN5 (CLN5 intracellular trafficking protein): involved in, ISS; IEA
- CLN6 (CLN6 transmembrane ER protein): involved in, ISS; IEA
- ATP6V1H (ATPase H+ transporting V1 subunit H): involved in, IBA

Genes annotated directly: involved in, IEA (5):
- ATP6AP2 (ATPase H+ transporting accessory protein 2)
- LAMP1 (lysosomal associated membrane protein 1)
- PPT1 (palmitoyl-protein thioesterase 1)
- VMA12 (vacuolar ATPase assembly factor VMA12)
- VMA21 (vacuolar ATPase assembly factor VMA21)

Identifier: GO:0007042
Synonyms: lysosome pH reduction
Parent terms: is a vacuolar acidification
